Gene set: Positive Regulation of Apoptotic Signaling Pathway (GO:2001235)
Species: Homo sapiens
Database: Enrichr library GO Biological Process 2026
Set type: genes annotated to a Gene Ontology biological process
Resource: http://www.geneontology.org/

Genes (72):
STYXL1, SP1, HYAL2, BCL2L11, TNFSF10, PYCARD, LTBR, TNFSF11, LTB, GSDME, FASLG, FADD, DAB2IP, CAV1, WWOX, AGT, CRADD, TRAF7, LTA, NUPR1, TRAF2, TP63, WNT5A, DDIT3, IFNB1,
G0S2, PMAIP1, TRIM39, ING5, TAF6, BAX, BECN1, DEDD2, CLU, FIS1, BCL2L14, BID, TPD52L1, PAK2, TNFSF15, RPS3, TP53, S100A9, SEPTIN4, NHERF1, TNFSF14, TNFRSF12A, AGTR2, APP, BBC3,
TLR4, PML, BCLAF1, TNF, CTSH, RIPK1, TP73, BOK, CD40LG, TLR6, NKX3-1, CYLD, BCL10, TGFBR1, PPARG, BCAP31, LCK, S100A8, FAS, SIAH1, TNFSF12, GPER1
